Curated Gene Ontology annotations of one organism
Evidence codes: EXP inferred from experiment

serine C-palmitoyltransferase activity (molecular function, GO:0004758)
- spt (Serine palmitoyltransferase): enables, EXP PMID:17557831

Organism: Sphingobacterium spiritivorum
